microRNA set: Sos1
Species: Mus musculus
Database: miEAA, miRTarBase mature

microRNAs (9):
mmu-miR-15a-5p, mmu-miR-181a-5p, mmu-miR-1927, mmu-miR-26a-5p, mmu-miR-297a-5p, mmu-miR-340-5p, mmu-miR-425-5p, mmu-miR-758-3p, mmu-miR-9-5p
